neuronal postsynaptic density
Homo sapiens, Harmonizome dataset GO Cellular Component Annotations

A postsynaptic density that is part of a neuron. (Gene Ontology, GO_0097481)

Link: http://amigo.geneontology.org/amigo/term/GO:0097481
Set type: cellular component
Association: gene-cellular component associations from curated gene annotations
Measurement: association by literature curation

Genes (20):
MTMR2 MAPK8IP2 HOMER1 NLGN1 GPER1 HOMER3 P2RY1 GRIN2A NTRK2 HOMER2 PICK1 SHANK3 NGFR GRIN1 DLGAP1 SORCS3 DLG4 SHANK1 GRIK1 GRIN2B
